Organism: Homo sapiens
Source: Harmonizome dataset CTD Gene-Chemical Interactions
Set type: chemical
Association: gene-chemical associations by manual literature curation
Measurement: association by literature curation

Genes (26):
- SDHA (succinate dehydrogenase complex flavoprotein subunit A)
- CYP1A1 (cytochrome P450 family 1 subfamily A member 1)
- CYP19A1 (cytochrome P450 family 19 subfamily A member 1)
- MKI67 (marker of proliferation Ki-67)
- MAPK3 (mitogen-activated protein kinase 3)
- PRDX6 (peroxiredoxin 6)
- SPR (sepiapterin reductase)
- CYP51A1 (cytochrome P450 family 51 subfamily A member 1)
- AR (androgen receptor)
- PRDX4 (peroxiredoxin 4)
- ABCB1 (ATP binding cassette subfamily B member 1)
- HAAO (3-hydroxyanthranilate 3,4-dioxygenase)
- RARA (retinoic acid receptor alpha)
- CYP1A2 (cytochrome P450 family 1 subfamily A member 2)
- AHCY (adenosylhomocysteinase)
- PAH (phenylalanine hydroxylase)
- ARG1 (arginase 1)
- UQCRC1 (ubiquinol-cytochrome c reductase core protein 1)
- CYP2E1 (cytochrome P450 family 2 subfamily E member 1)
- NR1I2 (nuclear receptor subfamily 1 group I member 2)
- ALDH2 (aldehyde dehydrogenase 2 family member)
- MAPK1 (mitogen-activated protein kinase 1)
- INMT (indolethylamine N-methyltransferase)
- ENO1 (enolase 1)
- SELENBP1 (selenium binding protein 1)
- CYP3A4 (cytochrome P450 family 3 subfamily A member 4)

Gene list: propiconazole
The cyclic ketal obtained by formal condensation of 1-(2,4-dichlorophenyl)-2-(1H-1,2,4-triazol-1-yl)ethanone with pentane-1,2-diol. A triazole fungicide, it is used commercially as a diastereoisomeric mixture on soft fruit (including apricots, peaches, nectarines, plums and prunes), nuts (including peanuts, pecans and almonds), mushrooms, and grasses grown for seeds. (Chemical Entities of Biological Interest Ontology, CHEBI_8489)
Link: http://ctdbase.org/detail.go?type=chem&acc=C045950
